# Rett syndrome causing genes

Organism: Homo sapiens
Source: miEAA, miRPathDB WikiPathways mature

microRNAs (14):
hsa-miR-491-3p, hsa-miR-4509, hsa-miR-449b-5p, hsa-miR-6757-5p, hsa-miR-34a-3p, hsa-miR-449a, hsa-miR-3162-3p, hsa-miR-6795-3p, hsa-miR-4313, hsa-miR-3184-3p, hsa-miR-5189-3p, hsa-miR-34c-5p, hsa-miR-34a-5p, hsa-miR-126-3p
